SALL2 (spalt like transcription factor 2)
Homo sapiens, ChEA3, Enrichr query co-occurrence library

Content: the 300 genes that most often appear with the factor in gene lists submitted for enrichment analysis

Co-occurring genes (299):
PXDN, LRIG1, EGR1, NCOA3, SOX2, IGFBP5, AURKB, ITM2C, BHLHE40, PBX1, FZD9, TUBB2B, DPYSL3, SERPINB8, ID3, SERPINE2, HOOK1, SOX4, CKB, DPYSL2, FGFR1, FZD2, GJA1, ID2, CCND1,
NREP, FOS, DDIT4, CELSR1, ID1, SFRP2, CDH2, FZD7, HOOK2, DUSP6, MEIS2, CADM1, AKAP12, FADS1, HHAT, APOE, VCAN, KIF5C, PTPRZ1, SEMA6A, TCF7L1, GPM6B, SOX11, CPE, DDR2,
TGFB2, CCN1, CHEK2, GPRC5B, KIF1A, PTP4A3, NES, MYH10, CXCL12, DLEC1, BTG2, TAGLN, VIM, THBS1, GPC4, FSTL1, JUN, GATD3, CCND2, PKN1, TXNIP, CXCL10, DCLK1, DUSP4, ENC1,
TPM1, CA2, FGFR2, COL1A1, DDR1, SOX9, ARNT2, IGFBP4, SLC40A1, MEST, NFIB, PTN, EPHA4, MAP1B, MARCKSL1, CCN2, MYCN, SHISA2, FADS2, CDKN1A, SPARC, CYP1B1, CHD6, FXYD6, IRS2,
GLI3, SMOX, SBK1, TIMP3, MDK, MRTFA, RGS2, CAMK2N1, RND3, DNMT3B, SFRP1, MATN2, CTDSP2, PLPP3, NR2F2, SLC22A17, NELL2, TIMP2, ID4, ARL4C, PHGDH, BCL11A, NR2F1, RGMA, UNC5B,
PRICKLE1, NUAK1, EDNRB, AIF1L, PCDHB16, ADAMTS1, SULF1, CGNL1, PCDH1, ABCA1, LRCH4, SOCS2, VASH2, FGFR3, ADGRG1, RAB6B, ARID4A, BEX1, TET1, GAS1, IGFBP2, EFNB2, ATP1B2, IRS1, VSIG2,
SERPINH1, ROBO1, NOTCH3, FANCA, DHRS3, ZIC2, SPRY1, DBN1, JARID2, FLRT3, TGFBR3, SERPINF1, SV2A, KIT, PHLDA1, KRT18, CADPS2, IGFBP3, SMIM29, BAMBI, FRAS1, TSPAN7, COL1A2, COL18A1, CXCR4,
PTCH1, MEX3A, ZNF462, COL4A1, ETV4, SYT11, TMEM47, CITED2, ADGRL2, ETV1, PODXL, FN1, EPHX1, RAB34, ALDOC, TRIB2, FBXO32, GLI2, LPAR1, AXL, SORBS2, VANGL2, PDGFC, PCDH18, RHOB,
GLDC, ELOVL6, EFNB3, MFGE8, SORL1, PLXNB1, INHBB, TOX, PEG10, PRSS23, COL4A2, NFIA, MEIS1, SGK1, TMEM98, DDAH1, CBX2, FST, BASP1, TCF7L2, TRIM2, SEMA6D, RASL11B, CHST15, PSAT1,
AHNAK, SERTAD4, HEY1, CRMP1, NAV2, TUBB2A, ATP1A2, PAX6, VAV3, PTPN13, DNMT3A, F2R, NDRG2, PRNP, JAG1, PTPRF, ZNF467, CD24, MYL9, HTRA1, TGFBI, ACKR3, COL5A1, CELSR2, PLK2,
CDCA7, GASK1B, CLU, CXXC5, COL5A2, OLFML3, TNC, TOX3, NRP1, ITGB8, NDRG1, PPP1R3C, MAFB, AUTS2, CRABP1, NCALD, FBLN1, GDF15, RND2, RTN1, PTPRS, ABAT, MYLK, GATM, AMOT,
EFEMP1, WNT5A, COLEC11, SEL1L3, SELENOP, ENO2, TUBA1A, FHL2, GLUL, UCHL1, DKK3, MYB, SLC2A1, BMP7, TINAGL1, CXXC1, ANK3, PDPK1, TNS1, PROM1, NRCAM, IL17RD, FBN2, LEF1
